GOBP_MYELOID_CELL_APOPTOTIC_PROCESS
Mus musculus, MSigDB 2026.2.Mm, GO biological process

myeloid cell apoptotic process

Exact source: GO:0033028

Members (40):
Adam17 Adipoq Anxa1 Apoh Arf6 Bap1 Bcl2 Ccl5 Ccr5 Cd44 Cdkn2a Clec5a Cxcr2 Epo Fcer1g Fcgr2b Ghsr Hcar2 Ifng Il18 Il3 Il6 Itgam Itpkb Kitl
Lipa Maea Mef2c Mif Nod2 Pik3cb Pik3cd Plekho2 Pten Selenos Sirt1 Slc7a11 St6gal1 Stat5a Thra
